Organism: Homo sapiens
Source: DSigDB
Evidence: text mining of abstracts

Genes named with it (16):
- KDR (kinase insert domain receptor): PMID 22248343, 22433970, 24026121, 24450440, 23401018, 20715103
- DDR2 (discoidin domain receptor tyrosine kinase 2): PMID 24019254, 22351744, 20072829, 23907757, 22055147, 22654562
- FLT1 (fms related receptor tyrosine kinase 1): PMID 22248343, 22545314, 23617405, 22733795, 24715765, 23345001
- IL2 (interleukin 2): PMID 22655261, 23788831, 24945651, 23811706, 24393751, 24596445
- VEGFA (vascular endothelial growth factor A): PMID 23467578, 19603168, 22433970, 23452008, 23834452, 23553560
- HLP (hyperkeratosis lenticularis perstans): PMID 19603168, 24476576, 21679004, 24713129, 23677771
- AURKB (aurora kinase B): PMID 22630822, 24468788, 22830347, 22583421, 24713129, 23677771
- PPARG (peroxisome proliferator activated receptor gamma): PMID 24026121, 21447737, 22351744, 20080466, 24794795, 23345001
- KIT (KIT proto-oncogene, receptor tyrosine kinase): PMID 23110259, 23788831, 21976544, 22630822, 20942625, 23627488
- CYGB (cytoglobin): PMID 22170007, 20740300, 24462920, 21679004, 24713129, 23677771
- ABCG2 (ATP binding cassette subfamily G member 2 (JR blood group)): PMID 22699078, 21282407, 21390185, 23729661, 22549112
- MTOR (mechanistic target of rapamycin kinase): PMID 22545314, 20223508, 22832091, 24594299, 22055147, 24082917
- PDGFRB (platelet derived growth factor receptor beta): PMID 20942625, 23627488, 21268291, 23947765, 20959830
- CDT1 (chromatin licensing and DNA replication factor 1): PMID 21282407, 22170007, 22170007, 23729661, 23729661, 23677771
- XRCC1 (X-ray repair cross complementing 1): PMID 23526579, 24082917, 22536463, 24743196, 22327313
- CYP2C8 (cytochrome P450 family 2 subfamily C member 8): PMID 24476576, 22170007, 22170007, 20740300, 20740300, 24462920

Compound: Axitinib
